# Lmx1b

Organism: Mus musculus
Source: miEAA, TransmiR Transcription factors precursor

microRNAs (1):
- mmu-mir-135a-2
